microRNA: mmu-miR-153-3p
Species: Mus musculus
Database: DIANA-TarBase v9

Targets supported by HITS-CLIP (103):
9530068E07Rik, Abcd2, Abr, Adam10, Adam22, Adcy1, Adgrl3, Adipor1, Ahcyl2, Ank1, Apc, Arfgef1, Arfgef2, Arl8b, Atp13a3, Atp2b2, Atp2c1, Atp6v0a1, Bcl2l11, Ccdc186, Celf2, Clasp2, Copb1, Coro2b, Cplx2,
Crebbp, Csnk1d, Ctnnb1, Cyp4x1, Ddah1, Eif3a, Elp2, Exoc5, Fam168b, Fam43a, Fgfr3, Fndc3b, Fxyd7, Garem1, Gatm, Gfpt2, Glce, Grin1, Hcfc2, Hipk1, Ift122, Inhba, Insm1, Itpr1, Itprid2,
Kbtbd2, Kcna2, Klhl3, Lnpep, Mef2a, Mycbp2, Myo5a, Nap1l5, Nav2, Ncan, Nckap1, Ncoa2, Nefm, Neurod1, Neurod2, Nfatc3, Nfic, Nptn, Nrxn1, Olfm1, Pafah1b1, Pcdh11x, Pcdh7, Pea15a, Pip5k1c,
Pkp4, Plaa, Pou2f1, Ppp1r12b, Prmt7, Ptprd, Rasa1, Samd4b, Satb1, Senp2, Serinc1, Setbp1, Setd7, Sfxn5, Slc1a2, Slitrk3, Snrnp200, Sorl1, Sptbn1, Syt1, Tagln3, Tbc1d19, Tbr1, Tcf4, Tgfbr2,
Tmem178b, Ubr3, Zfp706

Targets supported by HITS-CLIP, qPCR (1):
- Bsn (bassoon)

Targets supported by qPCR (1):
Syt4
